altered antisense RNA level during vegetative growth
Schizosaccharomyces pombe, PomBase single-locus phenotype annotations

A cell phenotype in which the amount of antisense RNA measured in a cell differs from normal when the cell is in the vegetative growth phase of the life cycle. Total antisense RNA or a specific antisense RNA may be affected.

Identifier: FYPO:0005857
Synonyms: abnormal antisense RNA level during vegetative growth; altered antisense RNA transcript level during vegetative growth; altered cellular antisense RNA level during vegetative growth
Parent terms: is a altered RNA level during vegetative growth
Child terms with annotated genes: increased antisense RNA level (25); decreased antisense RNA level (4)

Genes whose perturbation gives this phenotype (1):
- erh1 (protein erh1): erh1delta (deletion, transcript expression level) PMID:26942678

Further genes annotated to more specific terms (29):
cph1 hrp1 atf1 hrp3 clr6 asf1 slm9 dcr1 swi6 pht1 cid14 pst2 rrp6 lsd2 ago1 set1 alp13 iss10 abo1 hip3 xap5 pfh1 rik1 clr4 red1
set2 hip1 lsd1 mlo3
